Organism: Danio rerio
Source: Gene Ontology annotations
Aspect: molecular function
Evidence codes: IBA biological aspect of ancestor; IEA electronic annotation

Genes annotated directly (1):
- ddo: enables, IEA; IBA

GO term: D-aspartate oxidase activity
Catalysis of the reaction: D-aspartate + H2O + O2 = H2O2 + NH4+ + oxaloacetate.
Identifier: GO:0008445
Parent terms: is a D-amino-acid oxidase activity
